# NONMMUG039213

Organism: Mus musculus
Source: miEAA, NPInter mature

microRNAs (5):
- mmu-miR-302d-3p
- mmu-miR-294-3p
- mmu-miR-302b-3p
- mmu-miR-291a-3p
- mmu-miR-295-3p
